B cell homeostasis
Xenopus tropicalis, Gene Ontology annotations

The process of regulating the proliferation and elimination of B cells such that the total number of B cells within a whole or part of an organism is stable over time in the absence of an outside stimulus.

Identifier: GO:0001782
Synonyms: B lymphocyte homeostasis; B-cell homeostasis; B-lymphocyte homeostasis
Parent terms: is a lymphocyte homeostasis
Aspect: biological process
Evidence codes: IBA biological aspect of ancestor

Genes annotated directly (1):
- ppp2r3c (protein phosphatase 2 regulatory subunit B', gamma): involved in, IBA
